# Milnacipran

Organism: Homo sapiens
Source: DSigDB
Evidence: text mining of abstracts

Genes named with it (2):
- CYGB (cytoglobin): PMID 22098230, 20716692, 20107296, 22123153, 22171584
- DDR2 (discoidin domain receptor tyrosine kinase 2): PMID 20484852, 20856597, 23422875, 21157932, 24096836, 21638328
